Organism: Rattus norvegicus
Source: Gene Ontology annotations
Aspect: biological process
Evidence codes: IBA biological aspect of ancestor; IDA direct assay; IEA electronic annotation; IEP expression pattern; IMP mutant phenotype; ISO sequence orthology; ISS sequence or structural similarity

Genes annotated directly (29):
- Kalrn (kalirin, RhoGEF kinase): involved in, IDA PMID:12177196
- Stk11 (serine/threonine kinase 11): involved in, IMP PMID:12114407; ISO
- Slitrk2 (SLIT and NTRK-like family, member 2): acts upstream of or within, ISO | involved in, IBA; IEA; ISO
- Actb (actin, beta): involved in, IDA PMID:12504890; IBA
- Cntn2 (contactin 2): involved in, IDA PMID:2317872
- Erbb3 (erb-b2 receptor tyrosine kinase 3): involved in, IEP PMID:9030624
- Plppr4 (phospholipid phosphatase related 4): involved in, IDA PMID:12730698; IBA
- Pak3 (p21 (RAC1) activated kinase 3): involved in, ISS; ISO
- Snap91 (synaptosome associated protein 91): involved in, IMP PMID:18842885
- Brsk2 (BR serine/threonine kinase 2): involved in, ISS; IBA; ISO
- Dock4 (dedicator of cytokinesis 4): involved in, IMP PMID:23720743
- App (amyloid beta precursor protein): acts upstream of or within, ISO | involved in, ISS; IBA
- Ulk1 (unc-51 like autophagy activating kinase 1): acts upstream of or within, ISO | involved in, IEA
- Llgl1 (LLGL scribble cell polarity complex component 1): involved in, IMP PMID:21856246
- Zdhhc17 (zDHHC palmitoyltransferase 17): involved in, ISS; IBA; ISO
- Picalm (phosphatidylinositol binding clathrin assembly protein): involved in, IMP PMID:18842885; ISO
- Rab8a (RAB8A, member RAS oncogene family): involved in, IMP PMID:21856246
- Dock7 (dedicator of cytokinesis 7): involved in, IEA; ISO
- Rab10 (RAB10, member RAS oncogene family): involved in, IMP PMID:21856246
- Cck (cholecystokinin): acts upstream of or within, ISO | involved in, ISS PMID:15152034
- Afg3l2 (AFG3 like matrix AAA peptidase subunit 2): acts upstream of or within, ISO | involved in, IEA; ISO
- Amigo1 (adhesion molecule with Ig like domain 1): involved in, IDA PMID:12629050
- Als2 (alsin Rho guanine nucleotide exchange factor ALS2): involved in, IMP PMID:16802292
- Shtn1 (shootin 1): acts upstream of or within, IDA PMID:17030985 | involved in, IMP PMID:17439943
- Sema4a (semaphorin 4A): involved in, IEA; ISO
- Brsk1 (BR serine/threonine kinase 1): involved in, ISS; IBA; IEA; ISO
- Igf1r (insulin-like growth factor 1 receptor): involved in, IMP PMID:16845384
- Snap25 (synaptosome associated protein 25): involved in, IEP PMID:15478103
- Atl1 (atlastin GTPase 1): involved in, IMP PMID:16537571

Genes annotated directly: involved in, IBA (12):
Celsr3, Fat4, Map1a, Actg1l1, Aplp2, Map1s, LOC102552318, Isl2, Actg1, Spg11, Isl1, Actbl2

Genes annotated directly: acts upstream of or within, ISO (51):
Adcy1, Apc, Ark2c, Atp8a2, Bcl11b, Bcl2, Cacna1f, Cckar, Cnp, Creb1, Dclk1, Dlx5, Drd2, Drgx, Dst, Dvl1, Fam168b, Fgfr2, Flot1, Gsk3b, Igsf3, Klf7, Map2, Mapt, Myh10,
Ndn, Nkx2-8, Nolc1, Notch1, Ntn1, Ntng2, Numb, Numbl, Pax6, Pip5k1c, Pou4f2, Ptpn11, Ptprz1, Rtn4r, Ryk, Slit1, Slit2, Sptbn4, Stmn1, Tbce, Tnn, Top2b, Tspan7, Uchl1, Vax2,
Wnt3a

Genes annotated directly: involved in, ISO (11):
Scn11a, Wnt5a, Taok2, Prickle1, Ank3, Ctnna2, Ssna1, Cntnap2, Pitpna, Cntnap1, Npr2

Genes annotated directly: acts upstream of or within, ISO | involved in, IBA (5):
- Ntng1 (netrin G1)
- Smn1 (survival of motor neuron 1, telomeric)
- Trim46 (tripartite motif-containing 46)
- Rab3a (RAB3A, member RAS oncogene family)
- Map1b (microtubule-associated protein 1B)

Genes annotated directly: acts upstream of or within, ISO | involved in, IBA; IEA (6):
- Slitrk5 (SLIT and NTRK-like family, member 5)
- Slitrk3 (SLIT and NTRK-like family, member 3)
- Slitrk4 (SLIT and NTRK-like family, member 4)
- Slitrk1 (SLIT and NTRK-like family, member 1)
- Slitrk6 (SLIT and NTRK-like family, member 6)
- Cdk5 (cyclin-dependent kinase 5)

Genes annotated directly: involved in, IEA (4):
Dcc, Lrtm2, Ntn3, Spast

Further genes annotated to more specific terms (271):
Tubb6, Sema4d, Bmp7, Vegfa, Mapk8ip3, Tsku, Cobl, Kif5c, Arhgef25, Tenm2, Hdac6, Sema3a, Wdr47, Mir124-3, Efna5, Cxcr4, Plxna3, Unc5c, Spg21, Ece1, Usp9x, Nrcam, Nptn, Arx, Lrp1,
Ntn5, Wnt7b, Tgfb2, Pla2g10, Sema6b, Ulk2, Adam17, Efnb1, Ngfr, Nfasc, Boc, Rpl24, Mir9-3, Crppa, Robo2, Plxna4, Nexn, Edn3, Arhgap35, Nptx1, Fzd3, Prkca, Edn2, Dscam, Sema3e,
Gbx1, Gfra3, Hoxa2, Epha10, Flrt3, Ext1, Csf1r, Nr2e1, Nr4a2, Vangl2, Ttc8, Flrt2, Sema3d, Gata3, Erbb2, Matn2, Tubb4b, Bmpr1b, Dag1, Arhgef28, Lgr6, Nlgn3, Chn1, Foxb1, Neo1,
Nfib, Cdh11, Ablim1, Fezf1, Diaph2, Fgfr3, Nr4a3, Tenm3, Col25a1, Lamb2, Lgr4, Ndel1, Vax1, Mnx1, Tubb5, Ntrk1, Epha4, Enah, Cntn1, Sema5a, Mir200b, Neurog2, Mir124-2, Lhx9, Sema3g,
Chrnb2, Unc5a, L1cam, B3gnt2, Foxp1, Atoh1, Szt2, Cdk5r1, Alcam, Etv4, Emb, Efna2, Apbb2, Or8a1b, Phox2b, Mir200c, Fgf8, B4gat1, Runx3, Unc5b, Ntf3, Gbx2, Cyfip2, Pou4f3, Rac1,
Slit3, Reln, Pmp22, Cdk5r2, Fbxo45, Sema4f, B4galt6, Nrp1, Mir124-1, Ephb3, Ptch1, Lamc1, Myot, C9orf72, Evl, Megf9, Ednra, Atg7, Adarb1, Gas1, Sema4g, Draxin, Unc5d, Wnt3, Epha5,
Dcx, Hspg2, Dscaml1, Gap43, Rtn4rl1, Lhx3, Egr2, Prkg1, Lrp1b, Cxcl12, Hoxa1, Tubb4a, Evx1, Lgi1, Lamb1, Itga4, Efnb3, Nfix, Vcl, Zeb2, Otx2, Septin7, Cntn4, Tctn1, Bhlhe22,
Foxg1, Tubb3, Smo, Ephb6, Sema7a, Auts2, Cntn5, Nell2, Pafah1b1, Mef2c, Lhx4, Lamb3, Etv1, Bdnf, Lama1, Foxd1, Gli2, Diaph1, Cyfip1, B4galt5, Lmo4, Smad4, Sema3c, Robo3, Mir9-1,
Stxbp1, Nefh, Cdh4, Slc9a6, Trio, Efna1, Ndp, Apbb1, Rac3, Cd2ap, Sema6c, Sema5b, Efna4, Raph1, Ncam1, Chl1, Edn1, Gdf7, Itgb1, Ntn4, Hmcn1, Tenm1, Lhx2, Robo1, Lama2,
Sema4b, Nog, Nrp2, Epha8, Ptprv, Sema3b, Kifbp, Artn, Mir200a, Megf8, Lhx1, Pten, Sema6d, Pgrmc1, Lrp2, Epha3, Nectin1, Slc25a46, Lama5, Shh, Ptk2, Zic2, Gdnf, Nin, Bsg,
Ephb2, Sema3f, Mir9-2, Usp33, Ptprm, Sema6a, Lmx1a, Cttn, Scn1b, Prdm8, Gli3, Notch3, Ptpro, Or10a4, Vasp, Nkx2-1, Mycbp2, Epha6, Lama3, Epha7, Ephb1

GO term: axonogenesis
De novo generation of a long process of a neuron, including the terminal branched region. Refers to the morphogenesis or creation of shape or form of the developing axon, which carries efferent (outgoing) action potentials from the cell body towards target cells.
Identifier: GO:0007409
Synonyms: axon morphogenesis; neuron long process generation
Parent terms: is a neuron projection morphogenesis; part of cell morphogenesis involved in neuron differentiation; part of axon development
Child terms with annotated genes: axon guidance (243); axon target recognition (4); central nervous system neuron axonogenesis (43); collateral sprouting (15); axon extension (46); peripheral nervous system neuron axonogenesis (5); axonogenesis involved in innervation (11); axon arborization (1)
